Organism: Drosophila melanogaster
Source: Gene Ontology annotations
Aspect: biological process
Evidence codes: IBA biological aspect of ancestor

Genes annotated directly (1):
- Ace (Acetylcholine esterase): involved in, IBA

GO term: choline metabolic process
The chemical reactions and pathways involving choline (2-hydroxyethyltrimethylammonium), an amino alcohol that occurs widely in living organisms as a constituent of certain types of phospholipids and in the neurotransmitter acetylcholine.
Identifier: GO:0019695
Synonyms: choline metabolism
Parent terms: is a metabolic process
Child terms with annotated genes: choline catabolic process (1)
